clathrin-cargo adaptor activity
Dictyostelium discoideum, Gene Ontology annotations

Bringing together a cargo protein with clathrin, responsible for the formation of endocytic vesicles.

Identifier: GO:0035615
Synonyms: clathrin adaptor activity; clathrin-associated adaptor activity
Parent terms: is a cargo adaptor activity
Aspect: molecular function
Evidence codes: IBA biological aspect of ancestor; IDA direct assay; IEA electronic annotation

Genes annotated directly (10):
- ap1s1 (adapter-related protein complex 1 sigma 1B subunit): enables, IEA
- ap1s2 (sigma adaptin): enables, IEA
- apm4 (clathrin-adaptor medium chain AP-4): enables, IBA
- apm2 (clathrin-adaptor medium chain AP-2): enables, IBA
- ap2s1 (adaptor-related protein complex 2, sigma 1 subunit): enables, IEA
- apm3 (clathrin-adaptor medium chain AP-3): enables, IBA
- ap1g1 (AP-1 complex gamma 1 subunit): enables, IDA PMID:12802059; IBA
- ap2a1-1 (adaptor-related protein complex 2, alpha subunit): enables, IEA; IBA
- apm1 (clathrin-adaptor medium chain AP-1): enables, IDA PMID:12802059; IBA
- ap2a1-2 (adaptor-related protein complex 2, alpha subunit): enables, IEA; IBA
